Organism: Bos taurus
Source: Gene Ontology annotations
Aspect: molecular function
Evidence codes: IBA biological aspect of ancestor; IEA electronic annotation; ISS sequence or structural similarity

Genes annotated directly (3):
- TARS1 (threonyl-tRNA synthetase 1): enables, IEA; ISS; IBA
- TARS2 (threonyl-tRNA synthetase 2, mitochondrial): enables, IEA
- TARS3 (threonyl-tRNA synthetase 3): enables, IEA; ISS; IBA

GO term: threonine-tRNA ligase activity
Catalysis of the reaction: ATP + L-threonine + tRNA(Thr) = AMP + diphosphate + L-threonyl-tRNA(Thr).
Identifier: GO:0004829
Synonyms: threonyl-tRNA synthetase activity
Parent terms: is a aminoacyl-tRNA ligase activity
